Organism: Homo sapiens
Source: Gene Ontology annotations
Aspect: biological process
Evidence codes: IBA biological aspect of ancestor

Genes annotated directly (1):
- CMAHP (cytidine monophospho-N-acetylneuraminic acid hydroxylase, pseudogene): involved in, IBA

Further genes annotated to more specific terms (4):
- NANP (N-acetylneuraminic acid phosphatase)
- NANS (N-acetylneuraminate synthase)
- GNE (glucosamine (UDP-N-acetyl)-2-epimerase/N-acetylmannosamine kinase)
- CMAS (cytidine monophosphate N-acetylneuraminic acid synthetase)

GO term: CMP-N-acetylneuraminate metabolic process
The chemical reactions and pathways involving CMP-N-acetylneuraminate, a substance composed of 5-(acetylamino)-3,5-dideoxy-D-glycero-D-galacto-non-3-ulosonic acid in glycosidic linkage with cytidine monophosphate.
Identifier: GO:0046381
Synonyms: CMP-N-acetylneuraminate metabolism
Parent terms: is a nucleotide-sugar metabolic process
Child terms with annotated genes: CMP-N-acetylneuraminate biosynthetic process (4)
